# Mast cell, Bone marrow

Organism: Mus musculus
Source: CellMarker 2.0
Tissue: Bone marrow
Condition: normal

Marker genes (76):
- Adgre1 (adhesion G protein-coupled receptor E1): reported as F4/80; company (PMID )
- Alox5 (arachidonate 5-lipoxygenase): single-cell sequencing (PMID 29466336)
- Anpep (alanyl aminopeptidase, membrane): company (PMID )
- Cd14 (CD14 antigen): company (PMID )
- CD182: company (PMID )
- Cd19 (CD19 antigen): company (PMID )
- CD192: company (PMID )
- CD193: company (PMID )
- CD194: company (PMID )
- Cd1d1 (CD1d1 antigen): company (PMID )
- CD218 alpha: company (PMID )
- Cd24a (CD24a antigen): company (PMID )
- CD273: company (PMID )
- CD282: company (PMID )
- CD284: company (PMID )
- CD294: company (PMID )
- Cd33 (CD33 molecule): company (PMID )
- Cd34 (CD34 antigen): company (PMID ); experiment (PMID 12384153)
- CD357: company (PMID )
- Cd38 (CD38 antigen): company (PMID )
- Cd40 (CD40 antigen): company (PMID )
- Cd40lg (CD40 ligand): reported as CD154; company (PMID )
- Cd44 (CD44 antigen): company (PMID )
- CD45RO: company (PMID )
- Cd53 (CD53 antigen): single-cell sequencing (PMID 29466336)
- Cd68 (CD68 antigen): company (PMID )
- Cd69 (CD69 antigen): company (PMID )
- Cd80 (CD80 antigen): company (PMID )
- Cd84 (CD84 antigen): company (PMID )
- Cd86 (CD86 antigen): company (PMID )
- Cd9 (CD9 antigen): company (PMID )
- Cd93 (CD93 antigen): company (PMID )
- Cpa3 (carboxypeptidase A3, mast cell): single-cell sequencing (PMID 29466336)
- Cr2 (complement receptor 2): reported as CD35; company (PMID )
- Csf1r (colony stimulating factor 1 receptor): reported as CD115; company (PMID )
- Cx3cr1 (C-X3-C motif chemokine receptor 1): company (PMID )
- Enpp1 (ectonucleotide pyrophosphatase/phosphodiesterase 1): reported as CD203c; company (PMID )
- Fc-epsilon R1-alpha: company (PMID )
- Fc-epsilon RI-alpha: experiment (PMID 23850674)
- Fcer1g (Fc receptor, IgE, high affinity I, gamma polypeptide): reported as CD23; company (PMID )
- Fcgr1 (Fc receptor, IgG, high affinity I): reported as CD64; company (PMID )
- Fcgr2b (Fc receptor, IgG, low affinity IIb): reported as CD32; company (PMID )
- Fcgr3 (Fc receptor, IgG, low affinity III): reported as CD16; company (PMID )
- Flt3 (FMS-like tyrosine kinase 3): company (PMID )
- Gzmb (granzyme B): single-cell sequencing (PMID 29466336)
- Ifitm1 (interferon induced transmembrane protein 1): single-cell sequencing (PMID 29466336)
- Ifngr1 (interferon gamma receptor 1): reported as CD119; company (PMID )
- IL-1R: company (PMID )
- IL-1R2: company (PMID )
- Il1r1 (interleukin 1 receptor, type I): reported as IL-1R1; company (PMID )
- Il2rb (interleukin 2 receptor, beta chain): reported as CD122; company (PMID )
- Il3ra (interleukin 3 receptor, alpha chain): reported as CD123; company (PMID )
- Il6ra (interleukin 6 receptor, alpha): reported as CD126; company (PMID )
- Il7r (interleukin 7 receptor): reported as CD127; company (PMID )
- Itga2 (integrin alpha 2): company (PMID )
- Itga2b (integrin alpha 2b): reported as CD41; company (PMID )
- Itgam (integrin alpha M): company (PMID )
- Itgax (integrin alpha X): company (PMID )
- Kit (Kit proto-oncogene receptor tyrosine kinase): experiment (PMID 35373291)
- Lmo4 (LIM domain only 4): single-cell sequencing (PMID 29466336)
- Ly6a (lymphocyte antigen 6 family member A): reported as Sca-1; company (PMID )
- Ly6c1 (lymphocyte antigen 6 family member C1): company (PMID )
- Ly6e (lymphocyte antigen 6 family member E): single-cell sequencing (PMID 29466336)
- Ly6g (lymphocyte antigen 6 family member G): company (PMID )
- Mrc1 (mannose receptor, C type 1): reported as CD206; company (PMID )
- Nos2 (nitric oxide synthase 2, inducible): reported as iNOS; company (PMID )
- Pecam1 (platelet/endothelial cell adhesion molecule 1): company (PMID )
- Plaur (plasminogen activator, urokinase receptor): company (PMID )
- Ptprc (protein tyrosine phosphatase receptor type C): company (PMID )
- Sell (selectin, lymphocyte): reported as CD62L; company (PMID )
- Siglec-F: company (PMID )
- Siglece (sialic acid binding Ig-like lectin E): company (PMID )
- Spn (sialophorin): company (PMID )
- Srgn (serglycin): single-cell sequencing (PMID 29466336)
- Thbd (thrombomodulin): reported as CD141; company (PMID )
- Thy1 (thymus cell antigen 1, theta): reported as CD90; company (PMID )

Cell Ontology: CL:0000097
Papers: CD34 is a specific marker of mature murine mast cells. Experimental hematology 2002 (PMID 12384153) | Histamine receptor H4 regulates mast cell degranulation and IgE induced FcepsilonRI upregulation in murine bone marrow-derived mast cells. Cellular immunology 2013 (PMID 23850674) | Population snapshots predict early haematopoietic and erythroid hierarchies. Nature 2018 (PMID 29466336) | Tie2 Receptor in Tumor-Infiltrating Macrophages Is Dispensable for Tumor Angiogenesis and Tumor Relapse after Chemotherapy. Cancer research 2022 (PMID 35373291)
